glucose 1-dehydrogenase (NAD+) activity
Homo sapiens, Gene Ontology annotations

Catalysis of the reaction: D-glucose + NAD+ = D-glucono-1,5-lactone + NADH.

Identifier: GO:0047934
Parent terms: is a glucose 1-dehydrogenase [NAD(P)+] activity
Aspect: molecular function
Evidence codes: IEA electronic annotation; ISS sequence or structural similarity

Genes annotated directly (1):
- H6PD (hexose-6-phosphate dehydrogenase/glucose 1-dehydrogenase): enables, ISS; IEA
